GO term: pyrimidine nucleobase metabolic process
Species: Pseudomonas aeruginosa PAO1
Database: Gene Ontology annotations
Description: The chemical reactions and pathways involving pyrimidine nucleobases, 1,3-diazine, organic nitrogenous bases.
Identifier: GO:0006206
Synonyms: pyrimidine base metabolic process; pyrimidine base metabolism
Parent terms: is a nucleobase metabolic process; is a pyrimidine-containing compound metabolic process
Child terms with annotated genes: pyrimidine nucleobase catabolic process (5); pyrimidine nucleobase biosynthetic process (9); cytosine metabolic process (1); thymine metabolic process (3); uracil metabolic process (1)
Aspect: biological process
Evidence codes: IEA electronic annotation

Genes annotated directly (1):
- PA2609 (hypothetical protein): involved in, IEA

Further genes annotated to more specific terms (14):
- PA0130 (3-oxopropanoate dehydrogenase)
- PA0747 (aldehyde dehydrogenase)
- hpaC (4-hydroxyphenylacetate 3-monooxygenase small subunit)
- pyrC (dihydroorotase)
- pyrF (orotidine 5'-phosphate decarboxylase)
- codA (cytosine deaminase)
- mmsA (methylmalonate-semialdehyde dehydrogenase)
- upp (uracil phosphoribosyltransferase)
- pyrG (CTP synthetase)
- pyrB (aspartate carbamoyltransferase)
- pyrD (dihydroorotate dehydrogenase)
- PA2268 (hypothetical protein)
- pyrE (orotate phosphoribosyltransferase)
- carA (carbamoyl phosphate synthase small subunit)
